Organism: Canis lupus familiaris
Source: Gene Ontology annotations
Aspect: biological process
Evidence codes: IEA electronic annotation

Genes annotated directly (2):
- LRRK2 (leucine rich repeat kinase 2): involved in, IEA
- MTA1 (metastasis associated 1): involved in, IEA

GO term: positive regulation of protein autoubiquitination
Any process that activates or increases the frequency, rate or extent of protein autoubiquitination.
Identifier: GO:1902499
Synonyms: positive regulation of protein auto-ubiquitination; positive regulation of protein auto-ubiquitinylation; positive regulation of protein autoubiquitinylation; positive regulation of protein self-ubiquitination; positive regulation of protein self-ubiquitinylation; up regulation of protein auto-ubiquitination
Parent terms: is a positive regulation of protein ubiquitination; is a regulation of protein autoubiquitination
Regulates: positively regulates protein autoubiquitination
